# resistance to chemicals: decreased (oxalic acid)

Organism: Saccharomyces cerevisiae S288C
Source: Saccharomyces Genome Database phenotype annotations

Genes whose perturbation gives this phenotype (31):
- ADA2 (chromatin-binding transcription regulator ADA2): null, systematic mutation set PMID:17644632
- AFT1 (DNA-binding transcription factor AFT1): null, systematic mutation set PMID:17644632
- CCR4 (CCR4-NOT core exoribonuclease subunit CCR4): null, systematic mutation set PMID:17644632
- CDC40 (Cdc40p): null, systematic mutation set PMID:17644632
- CNM67 (Cnm67p): null, systematic mutation set PMID:17644632
- CTK3 (Ctk3p): null, systematic mutation set PMID:17644632
- DRS2 (aminophospholipid-translocating P4-type ATPase DRS2): null, systematic mutation set, inviable after 3 day exposure PMID:17644632
- ERG2 (C-8 sterol isomerase ERG2): null, systematic mutation set PMID:17644632
- ERG24 (delta(14)-sterol reductase): null, systematic mutation set PMID:17644632
- GLY1 (threonine aldolase GLY1): null, systematic mutation set PMID:17644632
- GON7 (chromatin DNA-binding EKC/KEOPS complex subunit GON7): null, systematic mutation set PMID:17644632
- HOM6 (homoserine dehydrogenase): null, systematic mutation set PMID:17644632
- MTQ2 (S-adenosylmethionine-dependent methyltransferase): null, systematic mutation set PMID:17644632
- POP2 (CCR4-NOT core DEDD family RNase subunit POP2): null, systematic mutation set PMID:17644632
- PTC1 (type 2C protein phosphatase PTC1): null, systematic mutation set PMID:17644632
- RGP1 (Rgp1p): null, systematic mutation set PMID:17644632
- RIB4 (lumazine synthase RIB4): null, systematic mutation set, inviable after 3 day exposure PMID:17644632
- RIC1 (Ric1p): null, systematic mutation set, inviable after 3 day exposure PMID:17644632
- RNR1 (ribonucleotide-diphosphate reductase subunit RNR1): null, systematic mutation set PMID:17644632
- SNF7 (ESCRT-III subunit protein SNF7): null, systematic mutation set PMID:17644632
- SNQ2 (ATP-binding cassette transporter SNQ2): null, systematic mutation set PMID:17644632
- VAM10 (Vam10p): null, systematic mutation set PMID:17644632
- VMA21 (Vma21p): null, systematic mutation set PMID:17644632
- VMA22 (Vma22p): null, systematic mutation set PMID:17644632
- VMA5 (H(+)-transporting V1 sector ATPase subunit C): null, systematic mutation set PMID:17644632
- VPS16 (tethering complex subunit VPS16): null, systematic mutation set, inviable after 3 day exposure PMID:17644632
- VPS20 (ESCRT-III subunit protein VPS20): null, systematic mutation set PMID:17644632
- VPS51 (Vps51p): null, systematic mutation set, inviable after 3 day exposure PMID:17644632
- VPS61 (Dubious open reading frame; unlikely to encode a functional protein, based on available experimental and comparative sequence data; not conserved in closely related Saccharomyces species; 4% of ORF overlaps the verified gene RGP1; deletion causes a vacuolar protein sorting defect): null, systematic mutation set PMID:17644632
- VPS65 (Dubious open reading frame; unlikely to encode a functional protein, based on available experimental and comparative sequence data; not conserved in closely related Saccharomyces species; 75% of ORF overlaps the verified gene SFH1; deletion causes a vacuolar protein sorting defect and blocks anaerobic growth): null, systematic mutation set PMID:17644632
- XRN1 (chromatin-binding exonuclease XRN1): null, systematic mutation set PMID:17644632

Parent terms: is a resistance to chemicals: decreased
